# RAB12

Organism: Homo sapiens
Source: miEAA, NPInter mature

microRNAs (107):
- hsa-miR-106a-3p
- hsa-miR-106b-3p
- hsa-miR-1197
- hsa-miR-1243
- hsa-miR-126-3p
- hsa-miR-1264
- hsa-miR-1271-3p
- hsa-miR-1275
- hsa-miR-1305
- hsa-miR-130a-3p
- hsa-miR-130b-3p
- hsa-miR-138-2-3p
- hsa-miR-141-3p
- hsa-miR-142-3p
- hsa-miR-144-3p
- hsa-miR-150-3p
- hsa-miR-155-3p
- hsa-miR-15b-3p
- hsa-miR-17-3p
- hsa-miR-186-3p
- hsa-miR-192-3p
- hsa-miR-199a-3p
- hsa-miR-199b-3p
- hsa-miR-204-5p
- hsa-miR-205-3p
- hsa-miR-20a-3p
- hsa-miR-20b-3p
- hsa-miR-211-5p
- hsa-miR-2116-3p
- hsa-miR-215-5p
- hsa-miR-216a-3p
- hsa-miR-219a-1-3p
- hsa-miR-297
- hsa-miR-298
- hsa-miR-29b-1-5p
- hsa-miR-301a-3p
- hsa-miR-301b-3p
- hsa-miR-302a-3p
- hsa-miR-302b-3p
- hsa-miR-302c-3p
- hsa-miR-302d-3p
- hsa-miR-302e
- hsa-miR-3119
- hsa-miR-3133
- hsa-miR-3140-3p
- hsa-miR-3143
- hsa-miR-3144-3p
- hsa-miR-3161
- hsa-miR-3163
- hsa-miR-323b-3p
- hsa-miR-335-3p
- hsa-miR-3666
- hsa-miR-369-3p
- hsa-miR-372-3p
- hsa-miR-373-3p
- hsa-miR-374a-3p
- hsa-miR-374b-3p
- hsa-miR-4261
- hsa-miR-4275
- hsa-miR-4295
- hsa-miR-431-3p
- hsa-miR-4325
- hsa-miR-4458
- hsa-miR-4500
- hsa-miR-454-3p
- hsa-miR-4782-3p
- hsa-miR-488-3p
- hsa-miR-494-3p
- hsa-miR-498-5p
- hsa-miR-508-3p
- hsa-miR-511-5p
- hsa-miR-515-3p
- hsa-miR-519a-3p
- hsa-miR-519b-3p
- hsa-miR-519c-3p
- hsa-miR-519d-3p
- hsa-miR-519e-3p
- hsa-miR-520a-3p
- hsa-miR-520b-3p
- hsa-miR-520c-3p
- hsa-miR-520d-3p
- hsa-miR-520e-3p
- hsa-miR-520g-3p
- hsa-miR-520h
- hsa-miR-524-3p
- hsa-miR-526b-3p
- hsa-miR-532-3p
- hsa-miR-548n
- hsa-miR-548t-5p
- hsa-miR-548u
- hsa-miR-553
- hsa-miR-578
- hsa-miR-607
- hsa-miR-616-3p
- hsa-miR-625-3p
- hsa-miR-629-3p
- hsa-miR-637
- hsa-miR-643
- hsa-miR-656-3p
- hsa-miR-6766-3p
- hsa-miR-875-3p
- hsa-miR-889-3p
- hsa-miR-9-3p
- hsa-miR-924
- hsa-miR-93-3p
- hsa-miR-944
- hsa-miR-96-5p
